Organism: Homo sapiens
Source: DisGeNET, curated associations
Class: Disease or Syndrome

Associated genes (44):
- PAX4 (paired box 4): score 0.61; CTD, GENOMICS_ENGLAND, UNIPROT; 1 papers
- INS (insulin): score 0.50; CTD; 1 papers
- HLA-DRB1 (major histocompatibility complex, class II, DR beta 1): score 0.31; CTD; 1 papers
- CAT (catalase): score 0.30; CTD; 1 papers
- CD69 (CD69 molecule): score 0.30; CTD; 1 papers
- CHRM2 (cholinergic receptor muscarinic 2): score 0.30; CTD; 1 papers
- CP (ceruloplasmin): score 0.30; CTD; 1 papers
- CRP (C-reactive protein): score 0.30; CTD; 1 papers
- CTSH (cathepsin H): score 0.30; CTD; 1 papers
- DDIT3 (DNA damage inducible transcript 3): score 0.30; CTD; 1 papers
- HLA-DQA1 (major histocompatibility complex, class II, DQ alpha 1): score 0.30; CTD; 1 papers
- HLA-DQB1 (major histocompatibility complex, class II, DQ beta 1): score 0.30; CTD; 1 papers
- HP (haptoglobin): score 0.30; CTD; 1 papers
- HSD11B2 (hydroxysteroid 11-beta dehydrogenase 2): score 0.30; CTD; 1 papers
- IFNG (interferon gamma): score 0.30; CTD; 1 papers
- IGF1 (insulin like growth factor 1): score 0.30; CTD; 1 papers
- IL2RA (interleukin 2 receptor subunit alpha): score 0.30; CTD; 4 papers
- IL6 (interleukin 6): score 0.30; CTD; 0 papers
- IL10 (interleukin 10): score 0.30; CTD; 1 papers
- ITPR3 (inositol 1,4,5-trisphosphate receptor type 3): score 0.30; CTD; 0 papers
- KCNJ11 (potassium inwardly rectifying channel subfamily J member 11): score 0.30; CTD; 1 papers
- NOS1 (nitric oxide synthase 1): score 0.30; CTD; 1 papers
- NOS3 (nitric oxide synthase 3): score 0.30; CTD; 1 papers
- PRKCQ (protein kinase C theta): score 0.30; CTD; 1 papers
- CCL20 (C-C motif chemokine ligand 20): score 0.30; CTD; 1 papers
- SLC11A1 (solute carrier family 11 member 1): score 0.30; CTD; 1 papers
- STAT3 (signal transducer and activator of transcription 3): score 0.30; CTD; 1 papers
- ABCC8 (ATP binding cassette subfamily C member 8): score 0.30; CTD; 1 papers
- HNF1A (HNF1 homeobox A): score 0.30; CTD; 0 papers
- TNF (tumor necrosis factor): score 0.30; CTD; 1 papers
- TYK2 (tyrosine kinase 2): score 0.30; CTD; 1 papers
- AIFM1 (apoptosis inducing factor mitochondria associated 1): score 0.30; CTD; 1 papers
- SH2B3 (SH2B adaptor protein 3): score 0.30; CTD; 1 papers
- CLEC16A (C-type lectin domain containing 16A): score 0.30; CTD; 2 papers
- PTPN22 (protein tyrosine phosphatase non-receptor type 22): score 0.30; CTD; 2 papers
- FGF21 (fibroblast growth factor 21): score 0.30; CTD; 1 papers
- IL19 (interleukin 19): score 0.30; CTD; 1 papers
- IL20 (interleukin 20): score 0.30; CTD; 1 papers
- SLC29A3 (solute carrier family 29 member 3): score 0.30; CTD; 2 papers
- BACH2 (BACH transcriptional regulator 2): score 0.30; CTD; 1 papers
- C1QTNF6 (C1q and TNF related 6): score 0.30; CTD; 1 papers
- GLIS3 (GLIS family zinc finger 3): score 0.30; CTD; 1 papers
- IL27 (interleukin 27): score 0.30; CTD; 1 papers
- CASP12 (caspase 12 (gene/pseudogene)): score 0.30; CTD; 1 papers

Disease: Diabetes Mellitus, Ketosis-Prone
UMLS: C3837958
